TG(18:2(9Z,12Z)/18:4(6Z,9Z,12Z,15Z)/22:4(7Z,10Z,13Z,16Z))
Homo sapiens, Harmonizome dataset HMDB Metabolites of Enzymes

Link: http://www.hmdb.ca/metabolites/HMDB52762
Set type: metabolite
Association: protein-metabolite associations by manual literature curation
Measurement: association by literature curation

Genes (34):
APOA1, APOA4, APOA5, APOB, APOC3, APOE, CD36, CEL, CES1, CETP, CPT1A, CPT1B, CPT2, DGAT1, DGAT2, LIPA, LIPC, LIPE, LIPF, LIPG, LPL, MGLL, MOGAT1, MOGAT2, MOGAT3,
MTTP, P4HB, PLB1, PNLIP, PNLIPRP1, PNLIPRP2, PNPLA3, PNPLA4, SLC27A1
